Sugen kinase 110 (SBK3)
Therapeutic Target Database, literature-reported target

Gene: SBK3
Synonyms: Uncharacterized serine/threonine-protein kinase SBK3; SH3-binding domain kinase family member 3; SGK110
EC number: EC 2.7.11.1
Function: A serine/threonine protein kinase that does not have an activating compound and are either non-specific or their specificity has not been analyzed to date.

Drugs by highest clinical status
Investigative: PMID21967808CR-16 (inhibitor)
